# Vax2os

Organism: Mus musculus
Source: miEAA, NPInter precursor

microRNAs (5):
mmu-mir-100, mmu-mir-125a, mmu-mir-125b-1, mmu-mir-212, mmu-mir-29a
